Organism: Drosophila melanogaster
Source: Alliance of Genome Resources disease annotations
Evidence codes: IEA electronic annotation

Associated genes (1):
- S6kII (Ribosomal protein S6 kinase II): implicated via orthology, IEA based on RPS6KA3 (Hsa)

Disease: non-syndromic X-linked intellectual disability 19
A non-syndromic X-linked intellectual disability characterized by mild to moderate intellectual disability that has material basis in hemizygous or heterozygous mutation in the RPS6KA3 gene on chromosome Xp22.12.
Identifier: DOID:0112019
Synonyms: INTELLECTUAL DISABILITY, X-LINKED 19; MRX19; XLID19; X-linked intellectual developmental disorder 19; X-linked mental retardation 19
Parent terms: is a non-syndromic X-linked intellectual disability; is a X-linked dominant disease
